N-acetylglucosaminyl-proteoglycan 4-beta-glucuronosyltransferase activity
Canis lupus familiaris, Gene Ontology annotations

Catalysis of the reaction: 3-O-{alpha-D-GlcNAc-[(1->4)-beta-D-GlcA-(1->4)-alpha-D-GlcNAc](n)-(1->4)-beta-D-GlcA-(1->3)-beta-D-Gal-(1->3)-beta-D-Gal-(1->4)-beta-D-Xyl}-L-seryl-[protein] + UDP-alpha-D-glucuronate = 3-O-{[(1->4)-beta-D-GlcA-(1->4)-alpha-D-GlcNAc](n+1)-(1->4)-beta-D-GlcA-(1->3)-beta-D-Gal-(1->3)-beta-D-Gal-(1->4)-beta-D-Xyl}-L-seryl-[protein] + H+ + UDP.

Identifier: GO:0050509
Synonyms: N-acetylglucosaminyl-proteoglycan 4-b-glucuronosyltransferase activity
Parent terms: is a glucuronosyltransferase activity
Aspect: molecular function
Evidence codes: IEA electronic annotation

Genes annotated directly (1):
- EXT1 (exostosin glycosyltransferase 1): enables, IEA
